amyotrophic lateral sclerosis
Homo sapiens, Harmonizome dataset DISEASES Experimental Gene-Disease Association Evidence Scores

A motor neuron disease that is characterized by muscle spasticity, rapidly progressive weakness due to muscle atrophy, difficulty in speaking, swallowing, and breathing. (Human Disease Ontology, DOID_332)

Set type: disease
Association: gene-disease associations by integrating evidence from experimental studies
Measurement: genetic association by data aggregation from genome-wide association and other genetic association studies

Genes (48):
SUSD2, KIFAP3, CAMK1G, TIAM1, ZNF746, UNC13A, ST3GAL3, CENPV, C9orf72, KIAA0513, ARAP2, STK36, LAMA3, C4orf36, PPY2P, ARHGEF2, B4GALT6, EFEMP1, IFRD1, SLC18A1, FOLH1B, DPP6, CSNK1G3, SELL, ATXN1,
FIRRM, KDM4A, CNOT2, PTPRF, NRXN3, SCN7A, VIL1, CNTN4, PCSK5, CPNE4, OR52K3P, ANKS1B, NT5C1A, MORN2, METTL15, SEMA6A, DISC1, SLC39A11, KCNG2, RBMS1, KCNS3, MIR99AHG, LIPC
